Organism: Drosophila melanogaster
Source: Gene Ontology annotations
Aspect: molecular function
Evidence codes: IEA electronic annotation; ISS sequence or structural similarity

Genes annotated directly (1):
- Dus4: enables, IEA; ISS

GO term: tRNA-dihydrouridine20a synthase activity
Catalysis of the reaction: a 5,6-dihydrouracil20a in tRNA + NAD(P) = H+ + a uracil20a in tRNA + NAD(P)H.
Identifier: GO:0102266
Parent terms: is a tRNA dihydrouridine synthase activity
